Set: TAF1 (part 1 of 4)
Species: Homo sapiens
Database: Harmonizome dataset ENCODE Transcription Factor Targets
Description: TAF1 RNA polymerase II, TATA box binding protein (TBP)-associated factor, 250kDa. Initiation of transcription by RNA polymerase II requires the activities of more than 70 polypeptides. The protein that coordinates these activities is the basal transcription factor TFIID, which binds to the core promoter to position the polymerase properly, serves as the scaffold for assembly of the remainder of the transcription complex, and acts as a channel for regulatory signals. TFIID is composed of the TATA-binding protein (TBP) and a group of evolutionarily conserved proteins known as TBP-associated factors or TAFs. TAFs may participate in basal transcription, serve as coactivators, function in promoter recognition or modify general transcription factors (GTFs) to facilitate complex assembly and transcription initiation. This gene encodes the largest subunit of TFIID. This subunit binds to core promoter sequences encompassing the transcription start site. It also binds to activators and other transcriptional regulators, and these interactions affect the rate of transcription initiation. This subunit contains two independent protein kinase domains at the N- and C-terminals, but also possesses acetyltransferase activity and can act as a ubiquitin-activating/conjugating enzyme. Mutations in this gene result in Dystonia 3, torsion, X-linked, a dystonia-parkinsonism disorder. Alternative splicing of this gene results in multiple transcript variants. This gene is part of a complex transcription unit (TAF1/DYT3), wherein some transcript variants share exons with TAF1 as well as additional downstream DYT3 exons. [provided by RefSeq, Oct 2013] (NCBI Entrez Gene Database, 6872)
Link: http://www.ncbi.nlm.nih.gov/gene/6872
Set type: transcription factor
Association: target gene-transcription factor associations by binding of transcription factor near transcription start site of gene
Measurement: transcription factor DNA-binding by ChIP-seq

Genes (10905):
RAI1, MFSD2A, CRABP2, CUL7, EXT2, CGB1, POLA2, MYO3A, EPO, EOGT, PTK6, PDCD11, RPF1, PLA2R1, POLR3G, CENPE, BSDC1, PIGV, CIB2, AK8, MRPS27, RASSF5, HNRNPAB, PIF1, FERMT1,
MIR10A, PPARG, DCAF16, NDEL1, NDUFS6, KIF21A, QSER1, NR4A1, CAHM, RAE1, CHM, CCL3L3, PALD1, GPX3, CYFIP1, NCOA3, ABTB3, LXN, CDKN2C, MSX1, GPX4, CECR7, GSS, NR2C2AP, FBXL6,
C6orf62, PABPC4, EMC1, FIS1, MST1R, EPS8L2, CPN2, LURAP1, CALM3, LSM11, KIAA0586, MESP1, CAPN5, PCNX1, DNAJC5, PIGZ, KCNQ1OT1, CNDP2, DNPH1, HEY1, NUDT17, CNRIP1, MELTF, EPHX1, NME7,
BAHCC1, RCL1, C2orf69, NISCH, RASGRP3, C1orf53, MAGI1, AATF, GJB7, PP12613, NR5A2, C2orf72, B4GALT3, MIR3646, PKLR, NUDT21, FN3K, MAGED2, RIMOC1, ARNT2, LOC100128164, ALPK1, GAN, PRSS35, GEMIN8,
LOC389906, ARK2C, AK7, CDK5RAP1, PARP9, ANKS4B, CRIM1, DUX4, GOLGA6L6, ATAD1, PERP, NOMO1, FAM156B, HDGFL3, CAV1, BAGE3, PAICS, DISP1, KLHL6, ENKD1, NDUFAF1, KCNK2, CBL, LOC100268168, ABTB2,
DHX57, CAMK2G, DOCK6, MED16, CUL5, PTPN6, MIR141, EIF2B4, CDK5R2, DMTN, MIR615, LZTR1, KCNH7, PCDH9, ATP5ME, CWC27, DNAH7, CCL3, GPHRA, RCE1, LPCAT1, CHRD, RHOBTB2, CCR1, NF2,
C8orf58, AQP8, MASTL, EYA4, MIR4658, NOLC1, DAB2, COG8, FCF1, GIPC2, HACE1, RESF1, ARHGAP20, RNF11, PYROXD2, MIR3680-1, LSAMP, ANKRD18B, LAMTOR4, DRG1, DTX3L, PDZK1IP1, CYP2W1, CNMD, FCSK,
KCNK5, CAPNS1, CEP295, PSMD9, CGN, PARP14, AP3S2, CATSPER2, PARS2, CEP83, EVC, ADORA1, MIR3150A, CDC14A, HMGN4, PMS2P2, FHIP2A, MIR4748, THAP12, FERMT2, LAMB1, CXXC4, HSPB1, CTIF, COG7,
PHF12, NABP1, CSNK1E, ITSN2, PTPRO, CDKN3, RAB9A, LIX1L, GLYATL1, KASH5, DDHD2, MIR302A, CNOT6, CEBPD, PRPF4, PRR14, C1orf50, MIR210, MZT2A, PPIB, CYB5R1, MAPKAPK2, ACACA, COPB2, PARK7,
KCTD14, MIR4666A, L2HGDH, CIMAP3, NEFL, ATP5F1B, CA2, CHST8, LINC02872, PRRG1, RELA, CNTNAP1, UQCC6, PMVK, MRPS17, RNF6, RIC8B, ATP7A, AZIN2, SIRAL2, C21orf58, PRAP1, AMT, MTUS1, MRPS34,
EED, PEX1, PIK3R5, DOCK3, RALGAPA1, PRKCH, MYO6, RCCD1, RIMBP3B, ITPR1, NAP1L2, RAB5IF, DMAP1, BCL10, GDAP2, PGBD4, HIPK2, LOH12CR2, ELP2, GNG4, FAM124A, H3C8, PDPK1, NAPSB, LRRC24,
MICAL1, KCTD9, CPD, PPID, PMF1, EGR4, FAM135A, ADCK2, H2BC8, CXCL5, ABRAXAS2, MPV17L, RBM39, CD47, PSMD13, PCDHA11, DGKZ, ARMCX1, CKMT1A, BBS2, E2F4, MED20, CFAP97D1, CYP1B1, CASKIN2,
DESI1, CUL4A, DHCR7, CFAP58, CCDC178, NAXE, GSTCD, RAD51D, CDKN2B-AS1, CABLES1, IMPDH1, KEL, MAT2A, LOC442132, CLIC3, HIC1, MTMR7, EXOSC9, MPI, NAMPT, BID, GPSM1, NT5C2, CYB5A, CLDN6,
EFTUD2, NOTCH2, BRPF3, KCNMB4, IGFBP7, NRROS, CHAF1A, FAM224A, MIR3689D2, FAM138A, FNBP4, FXYD6, MKNK1, BLOC1S5-TXNDC5, POU3F1, CERKL, FANCB, PDGFB, C8orf34, MACIR, FOXN3, IL23A, PLCG2, FGF1, HTR3A,
PCDH19, PREX1, BAALC, KLHL15, RLN2, DDX27, EEF2, FAM169A, MBOAT1, HOXB6, NLE1, CHST12, HINT3, MLF2, FLT1, MIR4454, EPS15L1, FOXP1, HSPA4, OVOL1, NR1D2, PDCL, REXO1L1P, MIR20B, ATP13A1,
PEX14, NDUFA3, ADI1, MBTPS1, PHF7, LRRC36, DOC2GP, FDPS, RAD9B, GOLGA3, DNAJC6, MIF, MTA3, KMT2E, ASTL, ITGB1, CTSH, DDX28, ATP9B, CTCF, RASSF7, ABHD1, GALK1, APOO, LRRC8D,
CLEC16A, BCL2, PLA2G6, MIR1250, NTN4, CAB39, ARHGAP31, RGS19, KCTD21, DNLZ, GFRA3, ANGEL2, IARS2, GIGYF2, PCLO, CCDC43, OTULIN, MAGED4B, TENT4B, ABHD6, NSUN7, ARL5A, DTNA, FLT3LG, ENSA,
ACADS, NUMB, LOC100133091, ANKRD65, DEDD, RBMS3, LRRC3C, RGS7BP, CHIC1, LINS1, MTRNR2L2, AKAP17A, BEST1, ALKBH5, APOBEC3D, PPP1CC, SACK1B, ABRAXAS1, AASDH, MAPK6, CNR1, RBM24, FAM149A, H3C14, HLA-DQA1,
GDAP1, PSD, FBXO46, DIDO1, PTTG1, RAB43, NFE2L2, FGFBP3, CLIC4, C8G, PC, ASIC1, ACP2, MIR4523, PRR11, F2, MAN2A1, MMP2, RHOG, MIR3193, KCNA1, RNU12, GALNT15, ANKRD54, MIR3651,
MST1P2, DBF4B, ADAM12, LOC100288181, OXSR1, LYN, LRRN3, NINL, NIPBL, CDC42BPB, IFNGR1, RNF170, PIK3IP1, MCM3, ACTC1, AP1S2, PRPS2, PSD3, MTG1, PPP1R3C, ITGB4, RANGRF, MOB3A, F3, DIS3L2,
ADGRG3, APOC2, CCL20, ATP5F1D, GRIK1, FLCN, GNL3, ING5, DHRS12, GLYR1, LINC03033, BRCA1, COPS7A, ISG20L2, CCDC137, HABP4, HNMT, CLMP, COQ8B, MEMO1, RAD1, GOLGA2, CCT5, CD44, FBLN5,
PSMC4, NAA20, NCOA5, EVPL, CIDEC, PHKA2, EMILIN2, DSTYK, HCG18, POPDC1, HCAR3, NAA16, ARHGEF25, ADSS2, F2RL1, DALRD3, NOD2, HNRNPH3, FIMP1, RNU11, MIR572, PPM1H, NDN, DHX15, FAM114A2,
MDH2, ATG4B, FAU, EIF4G1, CRSP8P, GCC2, HEXA, ERICH6B, C10orf71, RARS2, ADGRG5, ACOT13, KHDC1, NUDT9, EPHB1, CAMK2A, ESR2, FUNDC2, DDAH1, HACL1, CDK6, CCL22, NSMAF, ERMAP, RACGAP1,
HAND2-AS1, CCN3, INHBE, C18ORF21, MIR7-3HG, RIPOR1, ITGA9, EDEM3, IZUMO1, DNAAF3, GOLGA8IP, ZBED11, ETV4, RNF144B, RLN1, PDCD2L, LARP6, HOMEZ, JMJD8, APOA5, LUZP2, HBZ, CLGN, ACTG1, KDM5C,
FLRT2, NIPAL1, CCR10, GPN2, LATS1, CHTF8, RBM19, FBXW5, GGPS1, RALGDS, PROB1, GPN3, SLC71A2, HNRNPA3, CARNMT1, PMEL, MGRN1, MYCL, PCNT, NEUROD4, GLRX2, LURAP1L, SNORC, MCU, FAR1,
HMX3, DR1, RING1, IRAK3, LRIG1, CLCN2, ADGRL1, GPM6B, BICD2, ADGRL2, EOLA2, EXT1, FOCAD, FLII, RIGI, ATP5MF, IRX2-DT, PIM2, RBM28, C11orf52, EME1, RNASEH2C, CSK, CHD1L, CSNK2A2,
B3GALT2, EXOC2, CFAP20, LRP2, MIR1281, CNOT7, COLCA1, RAPGEF5, ADARB2, IPO8, DMRTA1, MRPS9, FLNB, HSD17B11, MTX1, AGFG2, PGR, OCLN, HECTD4, ETV5, CNR2, RETREG1, NSD1, APOC3, FTL,
CLPB, NAA35, CCDC78, CMBL, CFAP263, POLD4, COL21A1, CENPK, LOC642852, DIPK2A, CERS2, PNPLA7, FBXL15, ARHGEF11, PRKAR1A, HTT-AS, RFESD, NABP2, DBP, PACS2, PHRF1, VPS26C, MRPL21, AXIN2, GAP43,
ATP1A2, IRF1, MIR1244-1, EID1, KLF16, CYP27B1, QSOX1, DRC8, CMPK2, MAPK8IP3, ENTPD4, IL10RA, PLEKHN1, EFR3B, C1orf52, ADAMTS19, APPBP2, DERL2, FLJ30679, MCRIP2, HCN3, CPNE3, RCN1, MTMR9LP, PANK1,
ADAMTS6, DHRS3, JRK, POC5, DACT3, GTPBP10, PSTK, CRIPT, RHEX, MT1F, AMD1, MOSPD1, HOXA11-AS, LRRC8E, KRI1, DRD4, LIN28A, CASP3, CSTF2, FAM89B, DPP3, RGMB, GXYLT2, ARL5C, RABGEF1,
PPP1CB, IKZF3, BOC, AGAP3, PIDD1, FTCDNL1, ACTN3, FJX1, CDC25C, HS3ST2, MPZL2, GPR50, CXCL1, FAM66A, CCDC87, PWWP3B, ABT1, CTBP2, C20orf203, HOOK2, LOC100288911, MRPS23, ADNP, LINC03042, PABPC4L,
FAM161A, FAM138E, PIP4K2A, ADIRF, GALM, HPS3, RAB20, FOXL2, MIR4442, MAB21L2, RNF216, MIR1236, PSME1, CDC42BPA, HNRNPUL1, PAN3, KLC4, CSPG5, HUS1, BMS1P1, PSORS1C2, BAK1, PCDHB14, ANKRD20A3P, NEO1,
MAST2, MOSPD3, LOC728613, LINC00235, POFUT1, ARL8B, CINP, GCC1, GTF3C3, PLAGL2, CACUL1, CBX5, PPP4R1L, RBL1, DPY19L2P4, LOC441454, MYPOP, JPH2, COL1A1, LRP11, IL20RB, CCNE1, PLEKHG4, GATAD2A, ELP5,
FUBP1, EXO5, IL10RB, ARHGAP44, BRSK2, DNAJC13, LRRC56, ARL1, CYP20A1, GBP3, PLXNC1, BACE2, MIR3667HG, PRKCB, APTX, GRK4, IL27RA, KBTBD6, OSBPL10, HPCAL4, FOXRED1, COMMD7, BRD1, NOC4L, ETHE1,
CAPZA1, RNF44, MIR1258, ACTN2, GPBP1L1, ANKRD9, MKRN1, NLRC4, CALB1, CD8A, GALNT2, OTUD3, RPGR, ILRUN, NSMCE2, MMS19, C5orf63, PEG10, PPP2R5C, CD27, MZT2B, LOC100131691, MTFP1, MYADM, IKZF5,
CCDC148, CLHC1, MXD1, ASPHD2, ELP3, CDS1, HYI, ADAMTSL5, RPA3, DYRK1B, MARCHF3, BAZ1A, CLK4, NECAB3, MBD2, NHSL1, BRAP, INCENP, APLP1, MLLT3, GPALPP1, DCTN6, DUS4L, CPEB2, CXCR3,
GJD3, LOC100288974, LINC01551, AMIGO3, NICN1, PTK2B, LOC642236, OSBPL5, HIGD2B, CD302, H4C3, LOC100506844, NDUFC2, IPO9, MIR153-1, KAZN, ALOX12P2, FAM157A, NUCKS1, KLF4, ADGRL4, INIP, ATP5F1E, LCLAT1, MIR7-2,
CARMIL3, DDN, ATP5MJ, DGCR6, GNG3, POLR2J4, BMPER, KIDINS220, GLRA3, RPAP2, COG5, LRATD1, DNAH9, NT5DC1, AASDHPPT, EEPD1, NEDD8-MDP1, FGF18, PJA2, PTPN14, MATN2, NOSIP, NIPAL2, MIR9-1, KCNA6,
NFATC4, EPRS1, FUT1, MIR4536-1, INO80B, MPC2, LPAR2, KDR, GINS4, LOC100505666, IRS2, RNF4, CLN6, GRPEL1, DNAAF11, KIF27, RMC1, RNF123, DENND6A, FLOT2, ACVR2A, ATOH8, ADRM1, BRD8, BLOC1S3,
LIAS, PRR18, MRPL16, BHLHE22, AK3, CA5BP1, LOC100507217, MIR4779, PPIAL4E, MIR92B, MARCHF8, MIR574, DCXR, CCDC144BP, APOBEC3C, PSD2, PNMT, HAR1B, GEN1, AK1, RBM14, DHX36, MIR3178, OTOP2, ABCG8,
FARP1, DCTD, LOC100507634, PRKCI, HELZ2, LRIG2, SAMTOR, HENMT1, ROBO2, MCM3AP-AS1, ECE2, BZW1, HMHB1, FAM174B, RBM47, HDDC3, PRDM9, ARMCX2, RIN3, ALDH18A1, CEP170, ENO4, CDCA5, DOP1A, FZD1,
NLGN4X, KCNN3, GBP2, GPR21, LYSMD2, ECT2L, PLCB3, IL18, ADRA2A, NPM1, C19orf44, AGBL5, PKN2, SACK1G, CCNE2, PIK3CD, BRSK1, P3H2, D21S2088E, MDFI, KCNC4, CD160, FANCI, H2AC2P, LETMD1,
DHX35, CNTNAP5, NDUFAF8, NIPSNAP1, DGUOK, MRPL13, CFAP36, MAGI2-AS3, GRAMD1A, GABRQ, CACHD1, RNLS, PCDH18, ASAP2, DOLK, RFX3, CSGALNACT2, ATP5PB, MBD6, ATXN3, RALGPS2, RAB3IP, ENO1-AS1, MAMSTR, DLX6,
HOXD1, REL, FBXO43, FREM1, ITPRIPL1, PRUNE1, AGA, FAM20B, EIF2AK3, LOXHD1, LOC100131655, CYC1, NFX1, FAAH2, FEV, PSEN1, ID2B, RECQL5, BRI3, ELOVL6, CAPN13, ENTREP2, FAM114A1, RHOBTB3, LOC283922,
EDEM1, LOC100507462, AGRN, MIEF1, FAM222A, CHD6, DUSP15, NCOA6, LOC648987, GLYCTK, MAPKAPK5, MTMR1, GNG12, RUBCNL, ELAVL4, RABGGTA, CYBC1, KLHL18, GAGE2B, PCDHB13, HOXA5, CIDECP1, PKIA, PANK2, RALY,
PHYKPL, GPT2, HACD4, HPGD, MED12, PRPF6, KICS2, HM13, MIR583, ESCO2, ARHGAP18, RELT, MUS81, C11orf65, ESS2, CMC2, PTCH1, ATP1B1, CAMK2N1, LEO1, CANX, MIR92A1, HUNK, EIF4A2, POLR3A,
ERG28, EIF2AK1, HPDL, PVR, NXPH3, DIABLO, MIER1, CLNS1A, LINC00311, NKAPD1, FOXE1, ATF6B, LOC100506801, ANXA8L1, PRMT6, RAB40B, COPS5, VSIR, PRR15, HLA-DRB5, RABIF, CALU, PRSS23, FLJ39080, ABL2,
RASSF1, CIITA, G6PC3, MED29, PGAP2, ALPL, GUSBP3, GPR15LG, FAM90A1, DNAJC9, BCAR1, EML4, RPL10, GNAI2, CRY1, NDRG3, CHRNA9, ABCC3, HIVEP2, LINC02381, RIOX2, NOA1, MIOS, RBM4, PSMD3,
MIR3154, DDX54, MRFAP1, NHLRC3, HCRT, ARNT, ATP6V0A1, CTNNB1, GPAM, LOC728743, LOC63930, NSMF, HOXC10, FBXO30, EMB, CCDC141, EBPL, NOP9, NOX5, HLA-E, DDX10, PRKCQ, GPER1, PDLIM1, NUBP2,
CELF6, DDX39B, MIPEP, POLD1, NR4A3, C1orf87, B3GLCT, CHPT1, GABARAPL1, H2BC11, OTUD4, ARB2BP, ACER2, GALNT14, MYLIP, PAK4, EID2B, DUX4L3, NXNL2, ERBB2, ARAF, ASAH1, MYOF, PM20D2, PRR15L,
CARS2, BOLA3, LINC00473, FER1L5, NEK5, RGS1, CD8B, ADAM23, RPIA, DAP, MIR150, DSP, MIR1307, CFAP20DC, MAP3K4, ANXA7, BNIP3L, ARL14, PMPCA, MARCKS, EIF1AD, RAP2C, IMPDH2, MIR4277, LRP5,
FAM167A, EFHB, DNAJC22, ARSJ, CD48, MIR4488, ARHGAP23, MIR548C, DSN1, PSKH1, FAM78A, IDS, PPDPF, HES3, APRT, GASK1A, PPARD, MIR663A, POU2F2, CCDC150, DENND5B, MIR125A, GTF2H5, MAGED1, LPIN2,
PARP12, CD79B, RPAP1, DYNC2LI1, RAP1A, PCDHGB4, NEBL, LAMA3, NLRP14, PRLR, KMT2D, LONRF3, LCA5, CLIC2, MAPK8IP1, ID3, RALGAPB, CEP19, LOC202181, MAP4, DTD2, INA, NUP85, BTBD7, MAP6,
NRBP1, BDNF, GSE1, DVL2, ERH, KPTN, KLC2, LHFPL6, CCDC144A, METTL22, LRRC25, HGS, KLHDC3, F8A2, CCDC39, EDEM2, CLTA, BSCL2, INTS10, MOV10, PPIL2, GABRG1, GPR35, CASK, NBPF9,
NET1, MIR1539, C1QTNF6, FAM138F, ITGA2, RAB4B-EGLN2, PRDM7, PRMT2IP, KARS1, MSH4, CGNL1, GSN, DHODH, CAT, ELAPOR1, NCAPD2, MRPL47, PCDH7, GAS2, KIAA0040, CDC40, P4HTM, H4C6, LOC100130987, PRTG,
CHST13, PPP4C, MLST8, MTFR1L, ISM1, DNAJC17, PPP2R5E, FBXL20, WASHC4, CDC42EP2, MAPK7, GDPD2, BLNK, GGA2, CCDC110, RBMXL1, NKAPP1, KSR1, RHPN1-AS1, POMZP3, ALG12, NETO1, RASGEF1B, COPS6, BKGD,
MARCHF9, SVBP, ARHGAP11B, BRF1, MIR200B, GPR84, POLR3D, LOC100288842, ANKRD31, MALL, MCM4, FGF19, MFAP5, UTP25, LRFN4, KDM4D, PRNP, EMC6, ATG16L1, ANKRD16, MCAT, RNF138, REC8, ORC2, PSMB5,
FCGR2A, DCUN1D4, MRPL41, GTSE1-DT, EMX1, MAP4K5, GPKOW, MIRLET7E, DNAJC11, CSDE1, ADAMTS15, MRPL38, PHLDA3, GTSE1, FAXC, STPG4, GOLT1B, C18orf32, HDLBP, FZR1, ANKS1A, LINC00466, RUMY4, DAG1, BPGM,
ETNK1, CELSR2, ACCS, RAB9B, PLSCR3, ILDR1, DNAAF2, ARHGAP45, RNF34, ANOS1, MCM8, LOC100507557, FBXO47, MAMDC2, DEPP1, IFT38, C1RL-AS1, MIR942, ITPKA, MST1, CDK8, EIF3I, NIBAN1, KYAT1, PUSL1,
JMY, P2RX6P, KCNB1, CCDC88A, DBNL, MIR4489, MTRNR2L3, MIR302D, PALS2, LIG3, PRMT1, KCNJ2, PEX7, NNT, ARL6IP1, FDXACB1, ELMO2, AP4E1, DDX52, ESPL1, LSM14B, PPP1CA, KRT8, FANCL, BORCS8-MEF2B,
DYNLT3, FAM131B, CKAP2L, DUX4L5, EPN2, HSD17B12, CHAC2, BEX4, LRRIQ1, C1orf116, ATP6AP1, PFN1, ADCY2, PLAT, POPDC3, MACROH2A2, PCNA-AS1, PTPRM, CRLF2, KIF1C, H2AC13, RNF25, IL17D, CENPM, C11orf24,
MTMR4, CFAP298, RGS9BP, LOC100129917, GGA3, CCKBR, GPR19, LDLRAD3, REDIC1, C17orf58, PAK1, C2orf78, DNAL1, NKD2, GLOD4, CKAP4, PIGY, IL6ST, RAD51AP1, PSMC6, KHDRBS1, EMC9, KCNJ10, CFAP52, LINC02693,
MIR3689D1, EGFR, H1-10-AS1, ALDH4A1, PCDHGC3, FH, COPS4, NEIL2, MIR3675, GARRE1, ADAM10, EMC7, ARHGAP9, CSF1, CPSF4L, KLHL26, MASP2, FBL, FGD4, ARHGAP29, PQBP1, ARF6, LOC286059, DEDD2, LOC730101,
AKR7A2, IFNAR2, ARCN1, OSGEPL1, CLTB, MPLKIP, KDM2A, EPHX4, DUSP16, GSTT2B, FAM86B1, PTPRZ1, ACADSB, PTPN11, LOC100128398, GFPT2, LOC286189, B3GALT4, GALNS, NMNAT3, L3MBTL2, FNDC11, CNN2, MTURN, PLEKHO2,
CAPG, LTBR, IFI6, DMPK, NARS1, MC1R, MICOS10-NBL1, MIR3917, BPTF, DAP3, MRPL23-AS1, KCNQ1, FOXI2, CYB561D2, HID1, CASZ1, OCIAD2, LOC646626, ETNK2, DOCK8-AS1, NME9, MMP23A, COMMD3, MIR212, FBXO48,
H3P6, RNF208, PLD3, ATP1A1, KHSRP, ESF1, ATF1, PCBD1, ACTR1B, MIR3689B, MIR3936, CENPL, COMMD1, MIR191, STMP1, APAF1, FAM66C, NKD1, AIMP1, BGN, RNF26, NANS, LGALS8-AS1, PMS2, KLHL22,
RAB8B, LRR1, CCDC152, LOC286238, MED30, PRPS1, NKX2-3, OTUD1, C20orf204, LINC00221, KIF3C, CFAP90, PRKAR2A, LMNA, NRAS, GGH, FZD7, PCGF3, EDC3, RMI2, MNAT1, INO80B-WBP1, ARHGEF10L, CCDC90B, CPEB3,
MIR3648-1, DPYSL2, LINC00324, GNAQ, EFNB3, VCF2, LRRC42, GFER, PROX1, LINC00467, GGNBP2, LMLN, PER3, GPR68, ABCB4, CDKN2AIP, CRTAP, RNF7, BRINP1, CTTN, IQGAP1, PCDHA8, P4HA1, ANXA9, DNASE2,
FBXO38, GUCD1, GPR65, ACIN1, EIF3C, ABHD5, NCKAP1, ISY1, LINC02913, NTS, MTMR3, EBI3, PLXNA3, PCDH17, ESRP1, MAN2C1, CAP1, KPNB1, ABHD17A, GFRA1, CENPC, RNF111, JPH3, BRD3OS, LOC100506713,
MRPL4, CCDC122, ANXA5, RMI1, CHEK2P2, ADO, BIK, GRAP2, PLCB4, GNA14, POGLUT1, DPF3, LRRC8A, HR, CNOT6L, PPP2R1A, HFE, GIPR, LY75, DCP2, RAD52, ABTB1, CHAMP1, ITGB2, MIR1468,
MIA-RAB4B, LOC100294362, KDELR3, BICRA, NUP107, B9D2, IFT52, RAB30, FGG, LRRC73, MTHFSD, MAGEE1, CTPS2, AP1M2, C1orf210, EFCAB7, HRAS, PCF11, GALNT16, LOC100129083, HDAC10, KANK3, FEZ1, CIRBP, GPATCH11,
DNAJC28, GNA11, KIF13B, MIR148A, NACC1, ANP32A, ATP10D, FIBP, PSMD4, CREBRF, PLK3, CLDN7, MARVELD3, NKAIN1, KCNAB2, RASSF4, FASTKD2, PPFIA1, PLCE1, OR51B5, POMP, ODAD3, MYEOV, C2orf15, MRPL34,
CYB5R2, PREX2, ANKRD37, COPS7B, CMIP, COPZ1, MARCHF11, ENTPD2, HDAC6, POLR2M, POU4F1, CASP10, PRP4K, FTSJ1, CA12, NSFL1C, BOLA2B, DGKH, AMPD2, EPB41, P3H4, PNN, LOC728323, AK2, PSMD6,
METTL25, RNF157, NCKAP5L, IMMP2L, NUDCD3, REXO2, HOMER1, MCC, HMGCR, PIAS1, MTBP, CNTLN, CCSER2, LRRC1, GPR135, B4GALT4, MARVELD2, FAM27B, LOC100132356, FFAR4, GNG10, DYNLT1, MIR3689A, CBS, PTPRD,
MICALL1, FAM229B, NME6, ADISSP, PCDHGA10, ATP7B, ASRGL1, PPP1R7, CFAP210, DCAF4, LOC645166, GATAD1, PRR16, BTRC, CKB, PRCC, ADAM28, FASTKD5, FAM241A, PIGP, FBXL4, MIR4482, HINT1, LINC00309, EVI2B,
CISD2, NCAPD3, BCL2L13, PKMYT1, NFKBIE, CACNA1A, ERO1B, COA7, CD1D, HOXA7, N4BP2, LINC02880, CCDC169, IHH, BHMT2, YWHAH-AS1, C1orf115, FAM120B, LOC153684, ATP8A2, GDPD1, LOC100506207, NDUFB8, ARHGAP11A, HAUS6,
BDP1, CDK2AP1, PET100, DIP2A, RBM14-RBM4, MPZL3, PLEKHM3, FMN2, MARCHF1, ANKLE1, NQO1, HTT, ERI1, RAX, GPR37, AQP11, GOLGA6B, RNU6ATAC, ICAM1, RAB34, DDX50, FCRLA, PRODH2, CCDC102A, ITGA11,
HNRNPM, CTDSPL2, RBM33, IMPACT, MIR19B1, FNBP1L, FTO, KLHL13, PPP1R21, CNKSR2, R3HDM1, MIR4659B, OR52A1, OAZ3, NDUFB7, MYT1L, KISS1R, PSMB4, MIEN1, DCHS1, CCDC59, PELI1, INSYN2A, MIR320A, CHST9,
RAB13, NFATC2, BLOC1S1-RDH5, PRICKLE3, ITPR3, PCNX4, PLCL2, DLK1, RIMKLA, BIN2, KDELR1, NCBP3, IFNLR1, CAMTA2, EEF2KMT, GFRA2, POLL, ALKBH6, KANSL3, COLGALT1, MAIP1, BORCS7, HMOX1, RARG, OCEL1,
ADM5, MTA1, KPNA3, ARID1A, FAM133B, PCOLCE, HCFC1R1, DEPDC1, FAM174A, CATSPER2P1, KIF7, AKAP12, LOC100129518, PRDM6, RABEP1, MACROH2A1, LRRC41, RDH10, LOC646938, DDRGK1, LOC729506, DSC3, MOXD1, GRB7, MRPL23,
KLHL23, RAB2A, AMOT, RNF8, FAM76A, CDIPT, COL12A1, ECH1, LOC100507564, DNAJB12, ANXA4, LOC100134868, MCOLN2, LRRC45, MAK, IL15RA, HS2ST1, KLHL2, AGGF1, CITED1, PGK1, PROSER2, DUSP11, ABCA7, CYB5D1,
RABL2B, FTH1, MIR4493, MIR659, HMBS, ISG15, KLHDC7A, LOC643339, CFAP44, CLSTN3, LONRF1, PERM1, GPR85, HPS6, MAD2L2, CCDC85C, ABHD8, GTPBP3, CHD1, CD53, KCTD11, RFX1, EDNRA, ATE1, LOC284865,
CA11, MOGAT1, MGC45800, HNF1A-AS1, MIEF2, EIF3H, PEAR1, MITF, IFFO2, LOC143666, NBN, DUS2, ETFA, MIR2861, RAB42, NT5C, ADAMTS1, RBMY1B, C2orf42, BCL2L2, HNRNPDL, MAP3K14, RND2, ARFGEF1, CSMD2,
HMGCS1, PRXL2A, CNTNAP3, CHD9, EIF2B3, MRPL48, ARC, HIKESHI, PRR7, CRH, FAAP20, CCDC127, MIR4716, NIT1, METTL6, DYM, GGCT, FRMD6-AS1, MTCH2, H3C1, TNFRSF10A-DT, ARHGEF15, BMP5, ATP5MF-PTCD1, ATXN7L1,
KHDRBS2, ATP5PF, BLZF1, FDX2, EPHA3, NLRP1, CHIC2, PCCB, NOL9, ALG3, AGTR1, ATP8B5P, EID3, NEURL1, OSGIN1, HDIP1, PHLDB3, MBP, MYRF, CABIN1, MARCHF2, DNAJC14, NOL10, CABP1, MITD1,
LMO2, PAX5, DCP1B, CHTF18, MAN1B1, CDC42SE2, LYAR, BTLA, AP3M1, HNRNPH2, NGEF, C6orf52, CRELD2, PLEKHG6, HIRA, GCSH, EIF3F, HTATSF1, CNOT4, PCDHB5, PFKFB2, ONECUT2, DNAI7, FMR1, OPN3,
LOC100288570, RAB1B, MIR4767, PLEKHA8, FIP1L1, INSM1, AP2M1, PEG3, GBE1, LMNTD2, TSPOAP1, CDC25B, CIBAR1-DT, COX7A2, DPY19L2P2, PRC1, LOC100288748, NOXO1, PARVA, ADAMTSL1, ACBD5, NYAP2, FAM219B, NDUFA13, GHITM,
HOXC9, MIR129-2, RAMP2, LOC389705, LHX4, IRGQ, AQP5, GUF1, GMCL1, HSPA12A, PYCR3, LAT2, MRPL43, PNMA1, ARL14EP, MLLT10, GJC1, CD84, DNAAF6, LOC728554, DNAJC25, HSD3B7, ATXN7, LRPAP1, ZNG1B,
H3-3A, EXPH5, GPR183, HSP90AB1, F7, NAGK, NARS2, CLK1, ARHGAP21, AP3M2, LOC100270804, MIS18A, ACAP2, ANXA3, DEF6, LMOD1, GNG5, EMP3, LTA4H, MCAM, LRRC58, GPR15, MIR762, LOC285626, CNTN1,
WASHC2C, BAG3, FMO4, CYP2R1, ELOVL3, CCNYL1, DCAF4L2, CAPN1, HSBP1L1, ADAM22, DLEU2L, PSMG1, KAZALD1, ATRIP, ALDH1A2, BDH2, PRECSIT, DNAAF9, CHMP2B, LOC100287015, AMDHD2, RAB4A, METTL23, ACVR1, KCNA3,
ITGB8, ATPSCKMT, ADGRF3, CR1, GPRASP2, GTF2F1, PLA1A, PRR20A, CMPK1, RUMY2, RAB4B, FAM138D, CRYGD, COA6, PANX1, FAM91A1, CIMIP2B, PYCR1, CHRNB1, CBX2, DUSP5P1, EDN1, RAPGEF4, DTYMK, H2BC12,
DCAKD, PTPN1, NPIPB3, DFFA, PRKAA2, H2AZ1, PAIP2, FECH, COL4A6, CHRDL1, PARD6G, SAXO6, GET3, NUB1, ARMCX4, MED15, NT5C3A, NCLN, CHMP4A, HEBP2, PFDN5, FARS2, ATP6V1G1, PABPC5, MIR124-3,
C5orf24, CCDC175, PPL, MSI2, DDX51, MRM2, POGZ, CARMIL1, CDK12, HECTD3, GJA1, RNF5P1, MIR193A, KAT2B, MRC2, OGT, CORIN, NHLRC4, PRRC2C, GOSR1, LOC283731, N4BP1, PECR, EMP2, FSAF1,
KIAA1328, INTU, PCCA, PRORSD1P, PLK2, E2F3, PXT1, GATB, CTSZ, DPH1, CCL3L1, GNA13, GEMIN4, DNER, MIR3190, NIF3L1, KCNN4, CMTM3, CNKSR1, FAM66B, ARHGAP19-SLIT1, PWWP2A, PRIMPOL, MON1A, ARL5B,
COX20, NUP160, BANF1, ITGAV, CYTOR, BCL2L1, GADD45GIP1, FAF1, MIR4710, EIF3M, CEBPG, MINK1, DNAJB1, HNRNPK, FGFRL1, LARP4, DOT1L, PLAAT3, PTTG1IP, CTDSP2, EXOSC2, CPSF4, CEMP1, MRPS30, ANGPT2,
BROX, RPE, PAFAH1B2, LMBRD2, PITX1, MCCC1, HES1, FBXL14, DMRTA2, FAM86C1P, ARHGEF26-AS1, CYREN, DONSON, RNGTT, ACTR3B, LINC00652, MUCL3, MIR4803, DOHH, RASSF10, IFT88, BNIP2, LOC391322, EFNA1, IGFBP4,
MICU2, ARHGAP30, PCDHGB5, NEK11, DTWD2, MIR3926-1, JADE1, METAP1, EXOSC5, MBLAC1, ARL6IP4, PGPEP1, LZTS2, NGF, MIR636, PCDHGB1, AMER2, ELL3, RALA, AFMID, CLUHP3, MIR1247, ADRA2B, PTGES2, ALPK3,
CLDN3, OXA1L, MIR3689C, MIR3180-4, CHD4, CD83, B3GAT3, GNPTG, FYTTD1, FASN, MALSU1, DCK, H1-0, HERC5, CAGE1, FGF2, MLKL, QNG1, ANKRD20A11P, RHOA, MIR3179-3, COL6A4P1, ISCU, FNDC3B, PDSS1,
RASL10B, FHIP1B, HP, OSBPL3, R3HCC1, HGH1, ARHGAP1, KIF9, AGPAT1, PAPSS1, KLF12, LOC440028, CEP126, EPN3, CDC42EP3, LAMA4, DYRK2, NECTIN3-AS1, AGPAT3, VPS35L, DGKK, LRFN5, FKBP1B, LRTOMT, PSMA7,
COL7A1, OXGR1, HEXIM1, KCNQ2, DICER1, MMP14, ELOVL5, H2BC9, EIF3D, MIR26B, FKBP5, RAD51, AP1AR, NLN, ATF2, DNAAF4-CCPG1, BTG4, DENND5A, DAGLB, FKBP1A, PLD6, FPGT-TNNI3K, CLNK, NID1, METTL3,
FMN1, LOC100270746, NKIRAS1, EPS15, FRK, CARD10, CHURC1, ALKBH7, ELP6, RHOD, NDUFAF6, ABCB7, GPR55, EREG, HTRA2, GPR39, PGAP3, PLAA, CNTD1, DBNDD2, BUD31, CILP2, LIPT1, DPY19L2, EPB41L2,
LRRC4, MTRF1L, MIR3908, ARG2, BIN1, PLEKHH1, ARFRP1, ALX1, GSTO1, MIR4792, PLEKHJ1, BCAT1, LRATD2, MICAL2, DUSP23, MYCBP, HECTD2, MAPRE2, RNFT2, BTD, FBXO3, LOC145783, SMIM26, RNASEL, IMP4,
PRX, ATG2B, MFAP2, PABPC1L, PRKCA, MIR1973, RETREG3, ALDH5A1, C3orf80, MED31, PRKD2, NEDD9, CC2D2B, MAGIX, HIPK3, ANGPTL4, LOC100505658, SNORD139, RIOX1, PMS2P3, BOK-AS1, C1R, NRBP2, IFIT3, FBN2,
HSPA12B, TMEM250, B2M, BACC1, MUC2, DNAJB6, PPAT, OLFML2B, CD58, ARPC4-TTLL3, LMBRD1, LYPD6B, HASPIN, GLIS3, BCL11A, CTU1, PSMD2, FRY, PRKAG2, FGA, NR2F2, PGM2L1, MYO10, DACH1, HS1BP3,
ARL3, CEP55, LRRC3, PINX1, METTL16, QTMAN, IL21R, MAP2K5, NOB1, HIPK1, MYBBP1A, EEF1A2, NRF1, GORASP2, ARRB1, ACSM3, KATNIP, RNF187, FOXJ3, FAM199X, PRDM15, LRP3, BCL6B, PDIA3, GRAP,
PPP1R3B, ADAMTS7, NR2C1, ERGIC2, CDC25A, ERCC6L2, ERBIN, GULP1, OXLD1, CCDC186, ERN1, GJB3, PCDHAC2, SHLD2, KLRC4-KLRK1, KIF3A, SLX9, HARS1, F5, OTUD7B, MIR155, NGFR, PTGDR, DOCK4, C14orf132,
MATN3, NUP50, ABCC8, LINC00200, OCIAD1, HSP90AA1, FAM224B, RAB6C, BLMH, CIMIP5, MORC2-AS1, TSLIG3B, COL8A1, EGR2, LOC286094, GCKR, CNPY2, PNKD, FABP5P3, PRELID2, MOGAT3, PICK1, GTF2H2, MYO1B, PHOSPHO2,
NR0B2, KLHL14, PRICKLE4, ABHD13, ACADVL, ENOPH1, EXOSC4, COL5A2, FKBP3, RAPH1, RFT1, CD3G, GAA, MTNAP1, RPL10A, MED25, CPTP, MIR1244-3, KLLN, AHDC1, LETM1, DNAJC16, FBXO36, DIRC1, POLI,
ABLIM1, HNRNPH1, KRT16P3, MIR4426, PAK3, MED8, NEDD8, PRELID1, NLRC3, RGS2, KPNA4, KCNS3, LOC284412, ATRAID, DCUN1D2, LCORL, FAM234B, GRM7, ADD3, IFITM1, HES7, DXO, IPMK, NECTIN3, MIR1229
